# exocytic vesicle membrane

Organism: Drosophila melanogaster
Source: Gene Ontology annotations
Aspect: cellular component
Evidence codes: IDA direct assay

The lipid bilayer surrounding an exocytic vesicle.

Genes annotated directly (1):
- Atet (ABC transporter expressed in trachea): located in, IDA PMID:26544939

Further genes annotated to more specific terms (25):
BORCS5, Clc, cpx, Dop1R2, fwe, Hdc, Lamp1, Mctp, MFS9, nSyb, prt, Rph, sky, Syb, Syn, Syngr, Syt1, Sytalpha, Syx1A, Syx6, unc-13, VGAT, VGlut, Vmat, wls

Identifier: GO:0099501
Parent terms: is a transport vesicle membrane; part of exocytic vesicle
Child terms with annotated genes: synaptic vesicle membrane (25)
